Organism: Mus musculus
Source: Mouse Genome Informatics, Mammalian Phenotype annotations of single-gene genotypes

Genes whose perturbation gives this phenotype (2):
- Tlr7 (toll-like receptor 7): Tlr7<em2Anu>/Tlr7<em2Anu> PMID:35477763; Tlr7<em2Anu>/Y PMID:35477763
- Trp53 (transformation related protein 53): Trp53<tm1Yjc>/Trp53<tm1Yjc> PMID:23166633

Phenotype: increased splenic marginal zone lymphoma incidence
higher than normal incidence of neoplasms arising from the B cell-rich zones of the spleen
Identifier: MP:0009318
Parent terms: is a increased B cell derived lymphoma incidence
